KANSL1
Homo sapiens, miEAA, NPInter precursor

microRNAs (4):
- hsa-mir-122
- hsa-mir-150
- hsa-mir-216b
- hsa-mir-24-1
